Organism: Homo sapiens
Source: ChEA3 tissue library, all tissues
Content: genes co-expressed with the factor in samples of this tissue

Co-expressed genes (300):
PTP4A2, OGT, USP24, PRMT9, SPG11, RLF, CHD1, MED13, ATP11B, KHDC4, CDCA4P4, RP11-349G13.1, SLC30A1, CREBRF, AKAP13, CLEC4C, TRIP12, PPP4R3A, PCF11, MED13L, SF3B1, WDR26, NUFIP2, RICTOR, ZBTB21,
SMG1, SPTY2D1, MAP3K2, JMJD1C, PTPRE, AHCTF1, EIF2D, HERC1, CD55, RNF169, USP38, RLIM, KRR1, USP15, FRYL, RP11-488L18.4, USP34, TASOR2, CRYBG1, DDX42, NUP153, CEP350, DDX6, LNX2, BAZ1A,
SMG1P7, OSBPL9, CLK1, SGMS1, NIN, STX18, MRPS31P2, BIRC6, UBR5, EMB, UHMK1, MED23, ERBIN, RP11-240E2.2, TRAPPC10, DOCK11, RBM15, ATR, HAPSTR1, MBNL1, ATM, SMCHD1, ERCC5, FAM91A1, B4GALNT2,
NBPF19, RAPGEF6, NUP58, MAP3K1, PPTC7, BACH1, CLN5, HIPK1, SMCR8, PIK3CG, STK4, HEATR5B, DIS3, SOS2, UBQLN1, SP3, APAF1, RBM27, CUL3, SDE2, H2BC21, IFRD1, SCAF8, PPP4R3B, MICD,
ROCK1, MORC3, PAPOLA, MYCBP2, PCNX1, MSL2, NBPF10, BLTP3B, WASHC4, KDM7A, NR2C2, NUP98, UHRF2, BRWD1, PTBP3, DDX21, ELF1, CLEC4A, TIGD1, TET2, VPS13C, RANBP2, ETF1, UBR4, ASXL2,
BRAF, MEX3C, PPP1R15B, RBM39, SCYL2, PDE12, KMT2C, RIC1, RP11-627K11.3, SLK, UBR3, OSBPL8, TAF4B, ZC3H11A, SMG1P2, CHD2, GORASP1, TOPBP1, H2AZP6, ZNF655, XRN1, CCNT1, BPNT2, DDHD1, HIVEP1,
DOCK2, NFAT5, RP11-599J14.2, RIOK3, ELK4, H4C8, SP1, CHORDC1, WAPL, NCBP1, KMT2A, SIN3A, PLCG2, ARIH1, ARK2N, KDM3A, PIKFYVE, ZNF800, AP1G1, TRMT44, RSRC2, SLMAP, MOB1A, NIPBL, ZDHHC17,
PANK3, UBR2, LYST, RP11-402J7.2, ALG10B, PRDM2, KAT6A, RIF1, CH17-258A22.4, DNM1L, SLCO1B7, TRPM7, ANKRD44, ANKRD34A, CASP8, RAPGEF2, USP8P1, DDX3X, USP37, JAK1, PTPN1, LNPEP, RP11-298A10.2, SPOPL, YOD1,
KLHL15, AGFG1, LYSMD3, SRSF2, USP1, DOCK8, AC013264.1, MYLIP, PPM1A, SMG1P1, VCPIP1, ITCH, RP11-632K20.7, CH17-260O16.1, ZNF207, NOTCH2NLA, UBR1, HNRNPU, RGPD5, RP11-39E3.5, PKN2, HIPK3, EPC1, ESYT2, WDR7,
OTULIN, ANKRD28, USP32, CNOT1, LRRC31, TBK1, TPR, SSH2, KDM2A, PTPRC, POLR2B, DENND4A, STRN, EIF4B, SENP6, PPP4R2, GTF3C4, PDS5A, ARFGEF2, RALGAPB, KIAA0586, CLP1, CEP192, CCDC83, DDI2,
ZBED6, NBN, ZFC3H1, TMEM161B, NUP50, RP11-829H16.5, SPDYA, RAET1L, ZNF37BP, ANAPC1, NPAT, RBL2, BLTP1, LRPPRC, SLC38A1, RESF1, ATOSA, WWP1, BDP1, RELCH, NKTR, MDN1, ZNF24, JAK2, MCL1,
MALT1, ZKSCAN8, TAF1, LPGAT1, LEMD3, RP11-802O23.4, VPS13B, PSME4, MGA, ITSN2, TRAPPC8, CCR9, ICE1, AP000769.1, CYLD, BLZF1, SETD2, HSBP1L1, TMED8, CDK12, ARFGEF1, APOL6, DNAJB14, PIK3CA, RP11-437B10.1

Transcription factor: ZBTB11 (zinc finger and BTB domain containing 11)
